Gene set: negative regulation of smoothened signaling pathway (GO:0045879)
Species: Danio rerio
Database: FishEnrichr library GO Biological Process 2018
Set type: genes annotated to a Gene Ontology biological process

Genes (19):
hhip, sufu, prkaa1, sox4a, sox11b, mgrn1a, gpr161b, ptch1, gatad2b, rerea, rest, mosmob, rfx4, kif7, cdon, sox11a, ptch2, sox4b, ift122
